Organism: Macaca mulatta
Source: Gene Ontology annotations
Aspect: biological process
Evidence codes: IEA electronic annotation

Genes annotated directly (1):
- TFR2 (transferrin receptor 2): involved in, IEA

Further genes annotated to more specific terms (16):
RHBDD1 MYH9 F12 PLGRKT MELTF ANXA2 NKD2 TNP2 CCBE1 NLRC4 HPN GSK3B GSN CLEC3B SUFU ASTL

GO term: positive regulation of protein maturation
Any process that activates or increases the frequency, rate or extent of protein maturation.
Identifier: GO:1903319
Synonyms: up regulation of protein maturation; up-regulation of protein maturation; upregulation of protein maturation
Parent terms: is a positive regulation of gene expression; is a positive regulation of protein metabolic process; is a regulation of protein maturation
Regulates: positively regulates protein maturation
Child terms with annotated genes: positive regulation of protein processing (16)
